Disease: glucose transporter type 1 deficiency syndrome 1
Species: Caenorhabditis elegans
Database: Alliance of Genome Resources disease annotations
Description: A glucose transporter type 1 deficiency syndrome characterized by infantile-onset epileptic encephalopathy associated with delayed development, acquired microcephaly, and complex movement disorders.
Identifier: DOID:0070561
Synonyms: classic glucose transporter type 1 deficiency syndrome; classic GLUT1 deficiency syndrome; classic GLUT1-DS; De Vivo disease; Encephalopathy Due To Glut1 Deficiency; GLUT1 deficiency syndrome 1
Parent terms: is a glucose transporter type 1 deficiency syndrome
Evidence codes: IEA electronic annotation

Associated genes (7):
- R09B5.11 (Facilitated glucose transporter homolog): implicated via orthology, IEA based on SLC2A1 (Hsa); IEA based on Slc2a1 (Mmu)
- fdgt-1 (Facilitated glucose transporter protein 1): implicated via orthology, IEA based on Slc2a1 (Mmu); IEA based on SLC2A1 (Hsa)
- F53H8.3 (Major facilitator superfamily (MFS) profile domain-containing protein): implicated via orthology, IEA based on SLC2A1 (Hsa)
- K08F9.1 (Major facilitator superfamily (MFS) profile domain-containing protein): implicated via orthology, IEA based on SLC2A1 (Hsa)
- C35A11.4 (Major facilitator superfamily (MFS) profile domain-containing protein): implicated via orthology, IEA based on Slc2a1 (Mmu); IEA based on SLC2A1 (Hsa)
- F13B12.2 (Major facilitator superfamily (MFS) profile domain-containing protein): implicated via orthology, IEA based on SLC2A1 (Hsa)
- Y37A1A.3 (Major facilitator superfamily (MFS) profile domain-containing protein): implicated via orthology, IEA based on Slc2a1 (Mmu)
